# PD139581

Organism: Homo sapiens
Source: Probes & Drugs

Targets (4):
- F13A1 (coagulation factor XIII A chain): covalent; biochemical pActivity 6.68
- TGM3 (transglutaminase 3): covalent
- TGM2 (transglutaminase 2): biochemical pActivity 6.04
- TGM1 (transglutaminase 1): biochemical pActivity 5.19
